Organism: Danio rerio
Source: Gene Ontology annotations
Aspect: molecular function
Evidence codes: IBA biological aspect of ancestor

Genes annotated directly (3):
- scaf4b (SR-related CTD-associated factor 4b): enables, IBA
- leo1 (LEO1 component of Paf1/RNA polymerase II complex): enables, IBA
- scaf4a (SR-related CTD-associated factor 4a): enables, IBA

GO term: RNA polymerase II C-terminal domain phosphoserine binding
Binding to phosphorylated serine residues in the C-terminal domain of RNA polymerase II.
Identifier: GO:1990269
Synonyms: RNA Pol II C-terminal domain phosphoserine binding; RNAP II C-terminal domain phosphoserine binding
Parent terms: is a phosphoserine residue binding; is a RNA polymerase II C-terminal domain binding
